# snoRNA localization

Organism: Saccharomyces cerevisiae S288C
Source: Gene Ontology annotations
Aspect: biological process
Evidence codes: IMP mutant phenotype

Any process in which small nucleolar RNA is transported to, or maintained in, a specific location.

Genes annotated directly (1):
- ROK1 (RNA-dependent ATPase ROK1): involved in, IMP PMID:18833290

Identifier: GO:0048254
Synonyms: establishment and maintenance of snoRNA localization; small nucleolar RNA localization; snoRNA localisation
Parent terms: is a RNA localization
